Organism: Gallus gallus
Source: miEAA, miRBase Seed family mature

microRNAs (1):
gga-miR-1731-5p

microRNA set: CUUGACU
